Gene list: WP_VITAMIN_D_SENSITIVE_CALCIUM_SIGNALING_IN_DEPRESSION
Species: Homo sapiens
Database: MSigDB 2026.2.Hs, WikiPathways
Description: Vitamin D sensitive calcium signaling in depression
Exact source: WP4698

Members (36):
ATP2B1, ATP2B2, ATP2B3, ATP2B4, BCL2, CACNA1C, CALB1, CHRM1, CYP27A1, CYP27B1, G6PD, GCLC, GGT1, GRIN1, GRIN2A, GRIN2B, GRIN2C, GRIN2D, GRM5, GSR, ITPR1, ITPR2, ITPR3, KCNQ2, KCNQ3,
KDM1A, KDM1B, KDM3A, KDM6B, NFE2L2, PVALB, RXRA, SLC8A1, TPH1, TPH2, VDR
